Organism: Homo sapiens
Source: MSigDB 2026.2.Hs, Human Phenotype Ontology

Members (252):
AARS1, ABCC9, ADAT3, ADGRG1, AGTPBP1, AHCY, AHDC1, AHR, ALG12, ALG2, ALG9, AMMECR1, ANTXR1, AP1G1, ARHGAP31, ARPC4, ASNS, ATAD3A, ATIC, ATOH7, ATP1A2, ATP1A3, B3GAT3, B9D1, BLOC1S3,
BPTF, CACNA1A, CAMK2B, CARS1, CDC42BPB, CDKL5, CHD8, CHMP1A, CHST3, CLCN3, CLCN6, CLP1, COG1, COG8, COL11A1, COL12A1, COL25A1, COL4A2, COL6A1, COL6A2, COL6A3, COL8A2, CPLANE1, CRB1, CRELD1,
CYB5A, CYB5R3, DBR1, DDB1, DDOST, DDX59, DLAT, DLK1, DPM1, DPP6, DYRK1A, EBP, EMC1, ERCC2, ERCC3, EXOSC3, EXOSC5, EXOSC8, EXOSC9, FAM149B1, FAM177A1, FASTKD5, FBN1, FBXO11, FBXO28,
FDXR, FGF10, FLNA, FOXP2, FRMD5, FZD4, GALC, GBA1, GJA5, GJA8, GLRB, GNA14, GNB1, GRHL2, GRID2, GRM1, GTF2E2, GTF2H5, GTF3C3, H4C11, H4C3, HERC2, HMGB3, HOXB1, HPDL,
HPS3, HUWE1, IARS2, INPP4A, IRF2BPL, ITPR1, KAT6A, KAT8, KCNMA1, KDM6B, KIAA0753, KICS2, KIDINS220, KIF21A, KIF7, LAGE3, LGI4, LIM2, LMBRD2, LMNB1, LRMDA, LRP5, LRPPRC, LRRC7, MADD,
MAGEL2, MAU2, MBD5, MECR, MED12, MED16, MEG3, MKRN3, MPDZ, MPLKIP, MT-TL2, MYOD1, NALCN, NCDN, NEUROD2, NEXMIF, NHEJ1, NOTCH3, NPAP1, NR2F1, NRL, NSD1, NTNG2, OFD1, OPA1,
OVOL2, PAK1, PAN2, PCDHGC4, PDE4D, PDE6D, PEX12, PEX5, PGAP2, PGAP3, PHGDH, PHOX2A, PI4KA, PIDD1, PIGL, PIGN, PIGO, PIGT, PIGV, PIGW, PIGY, PIK3R1, PLPBP, PMM2, POLA1,
POLG, PORCN, POU4F1, PPFIA3, PPP1R21, PPP2R5C, PPP2R5D, PRKAR1B, PSMD12, PUF60, PURA, PUS7, PWAR1, PWRN1, PYCR2, RERE, RHOBTB2, RNASEH1, RNF113A, ROBO3, RORA, RRAS2, RRM2B, RTL1, SALL2,
SATB2, SCAF4, SCN2A, SCN4A, SCN8A, SEC23A, SIAH1, SLC12A6, SLC1A3, SLC25A46, SLC2A1, SLC35C1, SLC38A8, SNORD115-1, SNORD116-1, SOBP, SON, SOST, SPOUT1, SREBF1, SYT1, TARS1, TBC1D23, TBCK, TBX1,
TCTN3, TELO2, TENM3, THAP11, TMEM216, TMEM222, TMEM231, TOPORS, TRIT1, TTI1, TUBA1A, TUBB2B, TUBB3, UBAP2L, UFC1, UFSP2, UNC13A, UNC80, USP7, VPS50, VRK1, VSX1, WSB2, ZEB1, ZEB2,
ZNF408, ZSWIM6

Gene set: HP_ESODEVIATION
Esodeviation. A manifest or latent ocular deviation in which one or both eyes tends to deviate nasally. [https://orcid.org/0000-0003-0986-4123]
Exact source: HP:0020045
